# FOSL1 human tf ARCHS4 coexpression

Organism: Homo sapiens
Source: Enrichr library ARCHS4 TFs Coexp
Set type: genes whose expression correlates most with the named gene across public RNA-seq samples
Resource: http://amp.pharm.mssm.edu/archs4

Genes (299):
SEC61A1, MYO1C, RAB5C, IRAK1, PLP2, TRIP10, CLCF1, HMGA1P1, PES1, VARS1, TUBB6, KRT81, HPCAL1, TNFRSF12A, CCN1, FOXM1, GIPC1, NCEH1, TPM4, SDF4, PARVA, DRAP1, STEAP3, SYDE1, TAX1BP3,
KDELR2, KRTAP2-3, S100A16, TCF19, SLCO4A1, MSN, EXT2, KIFC3, POGLUT3, POLR2L, LGALS3BP, ARHGEF28, GAS6, GALNT2, SCAF1, TMEM109, SLC4A2, MMP14, CCND1, PLIN3, CKAP4, TAGLN2, DUSP4, APCDD1L, LMNA,
NPAS2, BCAR3, MET, ANXA2, TOR4A, IER3, EMP1, FLNB, BOP1, SLC39A13, FADD, RPS6KA4, HMGA1, OSMR, LDHA, VCL, KRT80, PPP1R14B, SHC1, FGFRL1, ADRA1B, ARHGAP23, CCDC85B, SMAD3, PDLIM4,
CDC37, PSMD3, IFRD2, VEGFC, CLPTM1, GET3, FRMD6, CLIC1, PPIF, ACTN1, SYNJ2, NIBAN2, NDST1, UBE2M, ELK3, CDC42EP2, PHLDA1, PALM2AKAP2, CFL1, RAB1B, GNG12, EIF6, BCL2L1, SMTN, F2RL1,
U2AF2, YKT6, NRP1, CAPN2, EIF5A, XAGE1B, UBTD1, CENPB, SLC10A3, MICAL2, RRAS, ITGB5, NACC1, LMNB2, CD151, ZDHHC5, VIM, RANGAP1, SLC39A7, DNMBP, SH3GL1, SRPRA, HBEGF, XAGE1A, SPANXB1,
BCAR1, KIRREL1, COL13A1, SLC52A2, UAP1, CAV2, AMOTL2, TMEM171, EMP3, CEP55, IGFBP4, P4HB, C11orf24, LIF, TUBB4B, CRIM1, PYGB, UBE2S, SLC35B2, RAB11FIP5, ITGA2, DKK1, SERPINE2, GANAB, FOXD1,
BCL9L, ERRFI1, DAP, PSMD2, TGFB1I1, EHD1, PTBP1, CAVIN3, TGM2, PVR, ELOVL1, STIP1, MARCHF4, SF3B4, POFUT1, PLEC, ITPR3, ACTN4, RIN1, TNFRSF21, SACK1G, AJUBA, SPRY4, AP2S1, ADRM1,
MPRIP, ATAD3A, SZRD1, LGALS1, WWTR1, HRH1, MYH9, DYNC2I2, BSG, SFXN3, WDR1, MYOF, PFKP, SLC16A3, LASP1, CDCA4, CATSPER1, MYDGF, LDLR, CALR, SDC4, ANLN, PLEKHN1, ARHGDIA, GAPDH,
UCN2, ITGA3, PHLDA2, NHERF2, AP1S1, LOXL2, MYEOV, TMED9, ANXA5, EHD4, PLXNA1, SHB, TSPAN4, AKT1S1, UBE2Z, SURF4, PDLIM7, RAB34, RIC8A, EVA1A, MCFD2, EIF4G1, ASPH, INF2, FAM50A,
EIF3B, ARHGAP29, DVL1, PRSS23, WNT5B, CDC42EP1, ITGB1, CST1, NT5E, PTTG1IP, KISS1, BMAL2, NME2, AFAP1, TRAM2, PKM, ADAM9, RHOC, PLOD1, CD59, CCDC124, CAV1, HGS, IQGAP3, PRKCSH,
TMEM158, SPANXC, FLII, S100A6, TFE3, PLAU, ANKRD52, TOMM34, SPR, KIFC1, DUSP14, CTNNAL1, MTCH1, CAPNS1, CST4, FKBP1A, CDCP1, ADAM15, TXNRD1, ITGA5, CRTAP, TPX2, CORO1C, EHD2, ELK1,
S100A10, EXT1, CCDC86, SLC20A1, ADORA2B, PLEK2, AP2M1, HM13, HAS3, CDC20, SRPX, FLNA, LRRC59, CLTA, TPD52L2, C11orf68, LAYN, PHF19, PXN, SMURF2, CAVIN1, PLOD3, RNH1, CST2
